# WAY-271449

Organism: Homo sapiens
Source: Probes & Drugs

Targets (10):
- CYP2C19 (cytochrome P450 family 2 subfamily C member 19): biochemical pActivity 6.1
- FTL (ferritin light chain): biochemical pActivity 4.45
- CYP2C9 (cytochrome P450 family 2 subfamily C member 9): biochemical pActivity 4.55
- RAB9A (RAB9A, member RAS oncogene family): biochemical pActivity 5.35
- NPC1 (NPC intracellular cholesterol transporter 1): biochemical pActivity 5.45
- CYP3A4 (cytochrome P450 family 3 subfamily A member 4): biochemical pActivity 5.05
- GAA (alpha glucosidase): biochemical pActivity 4.25
- CYP2D6 (cytochrome P450 family 2 subfamily D member 6 (gene/pseudogene)): biochemical pActivity 4.85
- ALDH1A1 (aldehyde dehydrogenase 1 family member A1): biochemical pActivity 4.65
- CYP1A2 (cytochrome P450 family 1 subfamily A member 2): biochemical pActivity 5.45
